Organism: Homo sapiens
Source: Orphanet rare diseases and associated genes

Associated genes (7):
- CHD2 (chromodomain helicase DNA binding protein 2): disease-causing germline mutation(s), PMID:23708187
- NEXMIF (neurite extension and migration factor): disease-causing germline mutation(s), PMID:32469098
- SLC2A1 (solute carrier family 2 member 1): disease-causing germline mutation(s), PMID:21555602 PMID:31170314
- SCN1A (sodium voltage-gated channel alpha subunit 1): disease-causing germline mutation(s), PMID:21396429
- AP2M1 (adaptor related protein complex 2 subunit mu 1): disease-causing germline mutation(s), PMID:31104773
- SYNGAP1 (synaptic Ras GTPase activating protein 1): disease-causing germline mutation(s), PMID:32469098
- SLC6A1 (solute carrier family 6 member 1): disease-causing germline mutation(s) (loss of function), PMID:25865495

Disease: Epilepsy with myoclonic-atonic seizures
A rare, childhood-onset epilepsy syndrome characterized by multiple seizure types including myoclonic-atonic (MA) seizures that occur usually in previously healthy children.
Identifier: ORPHA:1942
Parent terms: is a Childhood-onset epilepsy syndrome; is a Rare syndromic intellectual disability without multiple congenital anomalies/dysmorphic syndrome
